# silver ion transmembrane transport

Organism: Bos taurus
Source: Gene Ontology annotations
Aspect: biological process
Evidence codes: IEA electronic annotation

The directed movement of silver (Ag+) ions across a membrane.

Genes annotated directly (1):
- SLC31A1 (solute carrier family 31 member 1): involved in, IEA

Identifier: GO:1902601
Parent terms: is a silver ion transport; is a monoatomic cation transmembrane transport
